Organism: Nakaseomyces glabratus CBS 138
Source: Gene Ontology annotations
Aspect: molecular function
Evidence codes: IEA electronic annotation

Genes annotated directly (1):
- HIS1: enables, IEA

GO term: ATP phosphoribosyltransferase activity
Catalysis of the reaction: 1-(5-phospho-D-ribosyl)-ATP + diphosphate = ATP + 5-phospho-alpha-D-ribose 1-diphosphate.
Identifier: GO:0003879
Parent terms: is a pentosyltransferase activity
